# regulation of membrane protein ectodomain proteolysis

Organism: Homo sapiens
Source: Gene Ontology annotations
Aspect: biological process
Evidence codes: IDA direct assay

Any process that modulates the frequency, rate or extent of the proteolytic cleavage of transmembrane proteins and release of their ectodomain (extracellular domain).

Genes annotated directly (3):
- TSPAN15 (tetraspanin 15): involved in, IDA PMID:31792032; IDA PMID:34739841
- TSPAN17 (tetraspanin 17): involved in, IDA PMID:28600292
- TSPAN5 (tetraspanin 5): involved in, IDA PMID:28600292; IDA PMID:31792032

Further genes annotated to more specific terms (22):
- ADAM8 (ADAM metallopeptidase domain 8)
- ADAM9 (ADAM metallopeptidase domain 9)
- ADRA2A (adrenoceptor alpha 2A)
- APOE (apolipoprotein E)
- APP (amyloid beta precursor protein)
- FURIN (furin, paired basic amino acid cleaving enzyme)
- IFNG (interferon gamma)
- IL10 (interleukin 10)
- IL1B (interleukin 1 beta)
- NRDC (nardilysin convertase)
- PACSIN3 (protein kinase C and casein kinase substrate in neurons 3)
- PTPN3 (protein tyrosine phosphatase non-receptor type 3)
- ROCK1 (Rho associated coiled-coil containing protein kinase 1)
- SH3D19 (SH3 domain containing 19)
- SNX33 (sorting nexin 33)
- SNX9 (sorting nexin 9)
- TIMP1 (TIMP metallopeptidase inhibitor 1)
- TIMP2 (TIMP metallopeptidase inhibitor 2)
- TIMP3 (TIMP metallopeptidase inhibitor 3)
- TIMP4 (TIMP metallopeptidase inhibitor 4)
- TNF (tumor necrosis factor)
- TNFRSF1B (TNF receptor superfamily member 1B)

Identifier: GO:0051043
Parent terms: is a regulation of proteolysis; is a regulation of protein catabolic process
Regulates: regulates membrane protein ectodomain proteolysis
Child terms with annotated genes: positive regulation of membrane protein ectodomain proteolysis (15); negative regulation of membrane protein ectodomain proteolysis (7)
